transcription factor TFIIH core complex
Dictyostelium discoideum, Gene Ontology annotations

The 7 subunit core of TFIIH that is a part of either the general transcription factor holo-TFIIH or the nucleotide-excision repair factor 3 complex. In S. cerevisiae/humans the complex is composed of: Ssl2/XPB, Tfb1/p62, Tfb2/p52, Ssl1/p44, Tfb4/p34, Tfb5/p8 and Rad3/XPD.

Identifier: GO:0000439
Synonyms: core TFIIH complex; SSL2-core TFIIH complex
Parent terms: is a RNA polymerase II transcription regulator complex
Child terms with annotated genes: core TFIIH complex portion of holo TFIIH complex (1)
Aspect: cellular component
Evidence codes: IBA biological aspect of ancestor; IEA electronic annotation

Genes annotated directly (1):
- gtf2h2 (TFIIH subunit): part of, IEA

Genes annotated directly: part of, IEA; IBA (4):
gtf2h1, gtf2h3, gtf2h4, gtf2h5
